# familial focal epilepsy with variable foci 2

Organism: Xenopus laevis
Source: Alliance of Genome Resources disease annotations
Evidence codes: IEA electronic annotation

A familial focal epilepsy with variable foci that has material basis in heterozygous mutation in the NPRL2 gene on chromosome 3p21.

Associated genes (1):
- nprl2.S (NPR2 like, GATOR1 complex subunit S homeolog): implicated via orthology, IEA based on NPRL2 (Hsa)

Identifier: DOID:0081422
Synonyms: FFEVF2; NPRL2-RELATED CONDITION
Parent terms: is a familial focal epilepsy with variable foci
